GO term: myosin-light-chain-phosphatase activity
Species: Sus scrofa
Database: Gene Ontology annotations
Description: Catalysis of the reaction: myosin light-chain phosphate + H2O = myosin light chain + phosphate.
Identifier: GO:0050115
Synonyms: [Myosin light-chain]-phosphatase activity
Parent terms: is a phosphoprotein phosphatase activity
Aspect: molecular function
Evidence codes: IEA electronic annotation; ISS sequence or structural similarity

Genes annotated directly (1):
- PPP1CB (protein phosphatase 1 catalytic subunit beta): enables, IEA; ISS
